Organism: Mus musculus
Source: DIANA-TarBase v9

Targets supported by HITS-CLIP (548):
1810030O07Rik, Abca1, Abcc3, Abr, Acvr2a, Adam15, Adgre1, Adgrl2, Aff4, Ago2, Ahnak, Ak2, Akap13, Alg14, Amdhd2, Angptl2, Ank, Ankfy1, Ankhd1, Ankle2, Ankrd11, Ankrd17, Ankrd28, Anxa5, Aopep,
Ap3d1, Apbb2, Apoe, App, Arap1, Arhgap5, Armc8, Arpc1b, Asb8, Asph, Aste1, Asxl2, Atp13a3, Atp1b3, Atp6v0b, Atp6v1b2, Atp8b4, Atrx, Atxn2l, B4galt6, Bag6, Baz1b, Bbs9, Bbx, BC031181,
Bcl2, Bcl2l1, Birc6, Bltp1, Bltp2, Bpnt2, Brf1, Btg2, Bub1, C3ar1, C9orf72, Cacna1a, Cacul1, Calm3, Canx, Cap1, Capg, Capn15, Caprin1, Capza2, Cbl, Ccar1, Ccdc50, Ccnl2, Cd164,
Cd180, Cd274, Cd300lb, Cd44, Cd47, Cd84, Cdc16, Cdc27, Cdk13, Cdk6, Cebpa, Cep15, Cep170, Cep43, Cers6, Cflar, Champ1, Chd4, Chfr, Chm, Chpf2, Cic, Clic1, Clint1, Cln8,
Clp1, Cmtm3, Cmtr1, Cnih4, Cnot6, Cntrl, Colgalt1, Copa, Coxfa4, Cpsf6, Crebbp, Crk, Crnkl1, Csf1r, Csf2rb2, Ctnnb1, Ctr9, Cux1, Cxcl10, Cxcr4, Cyba, Cyfip1, Cyrib, Dazap2, Dcp2,
Dda1, Ddb1, Ddx3x, Dennd1b, Dgkd, Dgkh, Dhx36, Dicer1, Dido1, Dmxl1, Dnajb11, Dnajb14, Dnajc13, Dnajc7, Dock10, Dock11, Dock4, Dync1h1, Ecpas, Edrf1, Eef2, Eif4e2, Eif4ebp2, Eif4g1, Eif5b,
Elf2, Elk3, Elmo1, Eml4, Ensa, Erg28, Ergic2, Etnk1, Etv3, Evi2, Evl, Ewsr1, Exoc6b, Fam120a, Fam8a1, Fat3, Fbxo7, Fcho2, Fen1, Fgd3, Fmr1, Fndc3a, Fndc3b, Fos, Foxo1,
Frmd4b, Fryl, Furin, Fyn, Galnt7, Gan, Garre1, Gas7, Gdi2, Ginm1, Git1, Glg1, Glul, Gm20431, Gm49368, Gna11, Gnai2, Gnb1, Golt1b, Gpnmb, Gsk3b, Gtf2h1, H3f3b, Helz, Hipk2,
Hmga2, Hmox1, Hnrnpd, Hnrnpu, Hnrnpul2, Hs2st1, Hsp90b1, Hspa9, Huwe1, Hyal2, Iffo2, Ifi30, Ifnar1, Igf1, Iigp1, Il7r, Inpp5d, Iqgap1, Iqsec1, Itch, Itgav, Itgb1, Itgb7, Itsn1, Iws1,
Jade2, Jarid2, Kat6a, Kbtbd11, Kcnj2, Kdm5c, Kif16b, Kif1b, Kif2a, Kmt2a, Kmt2d, Kpnb1, Krr1, Laptm5, Lcp1, Leprotl1, Lman1, Lmnb1, Lpar6, Lpcat2, Lpl, Lrp1, Lrp6, Lrrc8a, Lrrc8c,
Luzp1, Macf1, Macir, Map4k3, Map7d1, Mapk1ip1, Mapk1ip1l, Marchf6, Mat2a, Mbnl1, Mcc, Mcm6, Mdfic, Med1, Med13, Mef2a, Mga, Mib1, Mier3, Mif, Mkln1, Mob1b, Mob4, Mphosph6, Mpp1,
Mrc1, Msmo1, Msn, Mtap, Mtcl2, Mtdh, Mtf1, Mthfr, Mtmr2, Mtmr6, Mtss1, Mydgf, Mylip, Myo7a, Naa30, Naa60, Nabp1, Nckap1l, Ncoa3, Nfe2l1, Nfx1, Nfxl1, Niban2, Nipbl, Nisch,
Nop14, Nptn, Nr3c1, Nrip1, Nrp2, Nsd1, Nsd2, Nt5c2, Ntaq1, Nuak2, Nudt4, Nup153, Nup50, Nup54, Nup88, Oat, Ogt, Osbpl8, Pabpc1, Pan3, Pbdc1, Pbrm1, Pcdh7, Pdxk, Pea15a,
Pgap1, Pggt1b, Phactr4, Phc3, Picalm, Pik3c2a, Pip4p2, Pkm, Pkn1, Plbd2, Plec, Plekhm2, Plekhm3, Plk3, Pnisr, Pold3, Pom121, Por, Ppib, Ppp1ca, Ppp1cb, Ppp2ca, Ppp2r2a, Prep, Prex1,
Prkaa1, Prpf19, Psd3, Psen2, Psma7, Psmd12, Psme4, Ptbp1, Ptcd2, Ptchd1, Ptdss1, Ptpn12, Ptpn9, Ptprc, Pum2, Qki, Qser1, Rab21, Rab43, Rab7b, Ralgapa2, Ralgapb, Ralgds, Rap1b, Rapgef2,
Rars1, Rasgef1b, Rasgrp1, Rb1cc1, Rbm42, Rbm7, Rbmx, Rc3h1, Rc3h2, Reep3, Reep5, Rev1, Rgs2, Rhob, Rhog, Riok3, Rnf13, Rnf139, Rnf146, Rnf149, Rnf213, Rnf31, Rnf44, Rora, Rpe,
Rps6ka1, Rraga, Rrbp1, Rreb1, Rrm2b, Rsbn1, Rtn4, Runx1, Sc5d, Scamp1, Sec23b, Sephs2, Septin11, Sestd1, Setd1a, Setd1b, Setd2, Sgms1, Sh2b3, Sh3bp2, Sike1, Simc1, Slamf7, Slc11a1, Slc17a5,
Slc23a2, Slc27a1, Slc35e2, Slc39a13, Slc41a2, Slc4a7, Slc5a3, Slc6a8, Slc71a2, Smarcad1, Smc3, Smchd1, Smg1, Smyd3, Snx13, Socs4, Son, Sp1, Sp100, Spg11, Spopl, Spred1, Sptan1, Srpk1, Srrm2,
Srsf1, Ss18, St8sia4, Stard7, Stard9, Stat1, Stk11ip, Stk38l, Supt6, Swap70, Syngr1, Tab2, Tagln2, Taok1, Taok2, Tbc1d15, Tbp, Tdrd7, Tent4a, Tes, Tet2, Tex10, Tfam, Tfe3, Tgfbr1,
Tiparp, Tkt, Tln1, Tm9sf2, Tm9sf3, Tmem106b, Tmem168, Tmem170b, Tmem38b, Tnf, Tnpo1, Tnrc6a, Tnrc6b, Tnrc6c, Tns3, Tpr, Traf6, Trib1, Trim35, Trnt1, Trp53inp1, Trpm7, Ttll4, Tubb5, Tubgcp3,
Tulp4, Twf1, Txnip, Uba5, Ubash3b, Ube2d3, Ube2n, Ube4a, Ubp1, Ubr3, Ubr4, Uchl5, Uckl1, Ugcg, Ugdh, Uggt1, Usp25, Usp31, Usp34, Usp4, Utp6, Vapb, Vdac2, Vps13d, Vwa5a,
Wdfy3, Wdfy4, Wdr26, Wdr48, Xpr1, Yod1, Ythdf3, Zbed6, Zbtb20, Zbtb34, Zc3hav1, Zfhx3, Zfp318, Zfp638, Zfp654, Zfp710, Zfp738, Zfp87, Zmynd19, Znfx1, Zranb3, Zscan29, Zzef1

Targets supported by Luciferase Reporter Assay (1):
Zfpm2

Targets supported by qCLASH (1):
Gng5

microRNA: mmu-miR-183-5p
